# TRAZODONE

Organism: Homo sapiens
Source: Probes & Drugs

Targets (34):
- DRD3 (dopamine receptor D3): biochemical pActivity 5.82; cellular pActivity 5.66
- KCNH2 (potassium voltage-gated channel subfamily H member 2): biochemical pActivity 5.49
- HRH1 (histamine receptor H1): antagonist; biochemical pActivity 6.0; cellular pActivity 6.44
- HTR2B (5-hydroxytryptamine receptor 2B): antagonist; biochemical pActivity 7.1; cellular pActivity 7.05
- ADRA2A (adrenoceptor alpha 2A): antagonist; biochemical pActivity 6.07; cellular pActivity 6.04
- SLC6A3 (solute carrier family 6 member 3): biochemical pActivity 5.13
- ADRA2B (adrenoceptor alpha 2B): biochemical pActivity 5.47; cellular pActivity 6.58
- HSD17B10 (hydroxysteroid 17-beta dehydrogenase 10): biochemical pActivity 4.6
- ALDH1A1 (aldehyde dehydrogenase 1 family member A1): biochemical pActivity 4.6
- SLC6A4 (solute carrier family 6 member 4): inhibitor; biochemical pActivity 6.3; cellular pActivity 6.86; drug target
- TACR1 (tachykinin receptor 1): biochemical pActivity 5.27
- HTR1A (5-hydroxytryptamine receptor 1A): partial agonist, antagonist; biochemical pActivity 6.11; cellular pActivity 5.82
- ADRA1D (adrenoceptor alpha 1D): biochemical pActivity 6.55
- ADRA1A (adrenoceptor alpha 1A): antagonist; biochemical pActivity 6.74; cellular pActivity 5.76
- HIF1A (hypoxia inducible factor 1 subunit alpha): biochemical pActivity 4.9
- CYP2D6 (cytochrome P450 family 2 subfamily D member 6 (gene/pseudogene)): biochemical pActivity 4.9
- LMNA (lamin A/C): biochemical pActivity 4.85
- HLA-A (major histocompatibility complex, class I, A): biochemical pActivity 5.6
- ABCB11 (ATP binding cassette subfamily B member 11): biochemical pActivity 4.05
- ADRA1B (adrenoceptor alpha 1B): biochemical pActivity 7.08
- ADRA2C (adrenoceptor alpha 2C): biochemical pActivity 6.46; cellular pActivity 6.13
- HTR2A (5-hydroxytryptamine receptor 2A): antagonist; biochemical pActivity 7.4; cellular pActivity 7.7; drug target
- HTR2C (5-hydroxytryptamine receptor 2C): partial agonist, agonist, antagonist; biochemical pActivity 6.6; cellular pActivity 7.18
- DRD1 (dopamine receptor D1): biochemical pActivity 4.9
- HPGD (15-hydroxyprostaglandin dehydrogenase): biochemical pActivity 4.55
- SIGMAR1 (sigma receptor chaperone 1): cellular pActivity 5.85
- DRD2 (dopamine receptor D2): biochemical pActivity 5.44
- KDM4E (lysine demethylase 4E): biochemical pActivity 4.62
- HTR1B (5-hydroxytryptamine receptor 1B): biochemical pActivity 5.98
- ALB (albumin): biochemical pActivity 5.1
- SLC6A2 (solute carrier family 6 member 2): biochemical pActivity 5.07
- HRH2 (histamine receptor H2): biochemical pActivity 4.99
- CHRM1 (cholinergic receptor muscarinic 1): biochemical pActivity 4.65
- DRD4 (dopamine receptor D4): biochemical pActivity 5.91
